microRNA set: UCCCACA
Species: Rattus norvegicus
Database: miEAA, miRBase Seed family mature

microRNAs (1):
rno-miR-188-3p
